regulation of cell morphogenesis involved in differentiation (GO:0010769)
Danio rerio, FishEnrichr library GO Biological Process 2018

Set type: genes annotated to a Gene Ontology biological process

Genes (20):
- alcama (activated leukocyte cell adhesion molecule a)
- cdh2 (cadherin 2, type 1, N-cadherin (neuronal))
- ephb3a (eph receptor B3a)
- fmr1 (fragile X messenger ribonucleoprotein 1)
- fxr1 (FMR1 autosomal homolog 1)
- fxr2 (FMR1 autosomal homolog 2)
- hecw1b (HECT, C2 and WW domain containing E3 ubiquitin protein ligase 1b)
- hecw2a (HECT, C2 and WW domain containing E3 ubiquitin protein ligase 2a)
- hecw2b (HECT, C2 and WW domain containing E3 ubiquitin protein ligase 2b)
- kctd12
- nedd4a (NEDD4 E3 ubiquitin protein ligase a)
- nedd4l (NEDD4 like E3 ubiquitin protein ligase)
- pak1 (p21 protein (Cdc42/Rac)-activated kinase 1)
- rufy3 (RUN and FYVE domain containing 3)
- si:ch211-203d1
- ssh1a (slingshot protein phosphatase 1a)
- ssh1b (slingshot protein phosphatase 1b)
- ssh2a (slingshot protein phosphatase 2a)
- ssh2b (slingshot protein phosphatase 2b)
- ulk2 (unc-51 like autophagy activating kinase 2)
